Dna topoisomerases type i (TOPI)
Drosophila melanogaster, FlyBase gene groups

Identifier: FBgg0001554
Parent terms: subgroup of Dna topoisomerases (TOP)

Members (3):
- Top3alpha (Topoisomerase 3alpha)
- Top3beta (Topoisomerase 3beta)
- Top1 (Topoisomerase 1)
